# C13orf31

Organism: Homo sapiens
Source: Enrichr library BioPlex 2017
Set type: proteins that physically interact with the named protein or belong to its complex
Resource: http://bioplex.hms.harvard.edu/

Genes (35):
PDGFRB ORC4 DNAJB2 TSNAX H2AC20 ARID4B SUDS3 TPT1 CALHM4 PALM2AKAP2 ACP3 BRMS1L CKS2 DUSP14 LYG2 RAC1 OSER1 SIN3A VSIG8 DLC1 ZBTB10 SERPINB5 HEPHL1 H3-7 GPATCH8
H3-3B ALMS1 PLP2 DSG4 PKP3 ATP6V1G1 ATG9B SNX8 LRRC15 SELENBP1
